Organism: Homo sapiens
Source: ChEA3 tissue library, circulatory
Content: genes co-expressed with the factor in samples of this tissue

Co-expressed genes (300):
PIAS2, ZNF383, ZNF891, ZNF493, MCF2L2, SAG, ZNF674, ZNF382, ZNF568, ARIH1, PGBD4, ZNF665, KIR3DX1, SUZ12P1, RP11-307A17.2, MDM4, TOGARAM2, FAM221A, NPFFR1, METTL21A, FAM227A, ZNF527, PLXDC1, GPLD1, LRRC74B,
DMAC2L, ZNF660, TRMT9B, CATSPER2, HLA-DQA1, OPRD1, ZNF273, ZNF826P, NANOG, CA5B, C15orf40, ZNF431, C5AR2, CTCFL, SLC35E3, RC3H1, ADCY2, PDE6A, KLHL33, MRPL42, THAP5, SLC14A2, RP11-111M22.2, WDR31, ZNF611,
SLC4A5, ZBTB20, CA5A, ZNF546, ASB3, FRRS1L, SCAND2P, TYW5, EXOSC6, ZNF556, ZNF713, SH2D3A, SCIN, PTBP2, ZNF8, SLC35A3, DNAL1, RO60, ASPA, TNRC6B, MMS22L, SLC27A5, CYP4F8, AP4S1, ZNF385D,
ETNK1, ZNF844, ZNF506, NAPG, RPP14, TMEM236, KRABD5, SAR1B, CSMD3, SEC14L6, FBXL20, WFDC1, RSKR, ZNF224, ZNF529, KIF6, CTC-281F24.3, DENND2C, NCOA1, ATXN3, GIPR, GTF2IRD2, ADGRF1, KCNA7, CHRNA7,
ZNF234, SRGAP3, RPS6KA5, ZNF440, FBXO48, EML6, ZFP82, SLC25A16, ZNF774, HCAR1, RGMA, SFXN2, ANKS4B, SEPTIN14, LCLAT1, GPR83, ZNF714, FOXL2NB, TIMM23B, CYP3A5, ATP1B2, GLB1L3, SPPL2A, SSTR2, TTC39B,
ZNF829, PTCHD1, CCDC30, CTD-2311M21.2, RUFY2, ZNF345, HYCC2, LYRM7, GDAP2, THAP6, AGO3, ZNF347, TRIM13, INPP5B, PRDM7, HYKK, ZNF793, ZNF570, ZNF101, ZNF587, INO80D, ZNF708, STXBP4, CNOT2, C3orf70,
HACE1, PCDHGA8, CYB5R5, SRGAP1, MGAT4C, CARF, TMEM116, ZNF37BP, GREB1, RNASEH2B, RP11-10O17.1, SLC24A4, TMEM168, CFAP97D1, METTL8, TCEANC, ZNF667, HSPBAP1, SLC71A3P, TMEM33, TCEANC2, IL15, GK5, SEC14L5, GPR85,
ZNF652, TFAP4, ZNF320, ZBP1, ABHD18, CD38, UBE3D, ZNF540, C2orf81, PLEKHA5, FZD3, TMEM67, CROCCP3, ZNF788P, ZNF789, ZNF562, TCF23, MYO18A, GABPB2, C3orf62, ALG10B, MAP3K13, BBIP1, SDK2, ERBB3,
USP49, ABRAXAS1, TAS2R30, ZNF626, CDKL5, UBE2W, VASH2, PAPOLG, ZNF200, SPIB, ZNF7, PPM1A, C4orf36, EPM2AIP1, RP11-226E21.4, GARNL3, ANXA13, CTD-2026D20.3, TRIM73, L2HGDH, LCN15, GPR155, CAMK1D, RP11-455G16.1, ZKSCAN3,
ARL17B, ACSBG1, SLC30A4, UGT1A1, KCNJ5, RAB21, CNTNAP2, GPM6B, CEP43, KCNV1, IYD, TMEM266, C4BPB, SPN, PATL2, ZNF765, HINFP, TSPAN19, RP11-762H8.2, ZBTB25, ZDHHC15, MEIOC, PDE1B, ZNF677, C12orf60,
ZNF780A, TLK1, SYT15, MTO1, CFAP68, TLCD2, DCUN1D1, SLC30A2, EFCAB6, SACK1F, KATNAL2, AMY2B, ESR2, WNT2B, RP11-386I23.1, DISP2, ZNF445, TRIM38, AKAP5, OPRM1, KLRD1, AC156455.2, MAPKAPK5, PDE12, KANSL1L,
RP11-231P20.2, FBXO27, GANC, DCAF16, LRRC57, TMEM106B, RHD, MAS1, SMYD4, DLEU1, CYP1A2, VENTX, POLK, MUC20, INTS6, AP003068.18, DPY19L1P1, PCDHA4, CHRM5, ZNF780B, NUGGC, OMG, FBXO24, DR1, ZNF766

Transcription factor: ZNF566 (zinc finger protein 566)
